GO term: corticotrophin-releasing factor receptor activity
Species: Gallus gallus
Database: Gene Ontology annotations
Description: Combining with the corticotrophin-releasing factor family of ligands, including the urocortins, to initiate a change in cell activity.
Identifier: GO:0015056
Parent terms: is a G protein-coupled receptor activity
Aspect: molecular function
Evidence codes: IBA biological aspect of ancestor; IEA electronic annotation; ISS sequence or structural similarity

Genes annotated directly (2):
- CRHR2 (corticotropin releasing hormone receptor 2): enables, IBA
- CRHR1 (corticotropin releasing hormone receptor 1): enables, IBA; IEA; ISS
